Curated Gene Ontology annotations of one organism
Evidence codes: EXP inferred from experiment; IDA direct assay; TAS traceable author statement

extracellular region (cellular component, GO:0005576)
- P86092 (Zinc metalloproteinase leucurolysin-B): located in, IDA PMID:17963685
- P0DI89 (L-amino-acid oxidase): located in, EXP PMID:21539897
- P0DJJ6 (Snake venom metalloproteinase BleucMP): located in, TAS PMID:21130897
- P0C7R9 (Bradykinin-potentiating peptide 13a): located in, EXP PMID:18200607
- P84907 (Snake venom metalloproteinase leucurolysin-A): located in, IDA PMID:16139412

host extracellular region (cellular component, GO:0043655)
- P0DJJ6: located in, TAS PMID:21130897

L-amino-acid oxidase activity (molecular function, GO:0001716)
- P0DI89: enables, EXP PMID:21539897

L-phenylalaine oxidase activity (molecular function, GO:0106329)
- P0DI89: enables, EXP PMID:21539897

metal ion binding (molecular function, GO:0046872)
- P0DJJ6: enables, IDA PMID:21130897

metalloendopeptidase activity (molecular function, GO:0004222)
- P86092: enables, IDA PMID:17963685
- P84907: enables, IDA PMID:16139412

metallopeptidase activity (molecular function, GO:0008237)
- P0DJJ6: enables, IDA PMID:21130897

toxin activity (molecular function, GO:0090729)
- P86092: enables, IDA PMID:17963685

zinc ion binding (molecular function, GO:0008270)
- P84907: enables, IDA PMID:16139412

fibrinolysis (biological process, GO:0042730)
- P84907: involved in, IDA PMID:16139412

venom-mediated disruption of extracellular matrix in another organism (biological process, GO:0044523)
- P86092: involved in, IDA PMID:17963685

venom-mediated edema (biological process, GO:0044398)
- P0DJJ6: involved in, IDA in interaction with taxon 10090 PMID:21130897

venom-mediated fibrinogenolysis (biological process, GO:0044485)
- P86092: involved in, IDA PMID:17963685
- P0DJJ6: involved in, IDA in interaction with taxon 9913 PMID:21130897

venom-mediated fibrinolysis (biological process, GO:0044484)
- P0DJJ6: involved in, IDA in interaction with taxon 9913 PMID:21130897

Organism: Bothrops leucurus
